Set: HP_MILDLY_REDUCED_LEFT_VENTRICULAR_EJECTION_FRACTION
Species: Homo sapiens
Database: MSigDB 2026.2.Hs, Human Phenotype Ontology
Description: Mildly reduced left ventricular ejection fraction. A small reduction in the fraction of blood pumped from the left ventricle with each cardiac cycle. The normal range in adults is at least 50 percent, and a mild reduction is defined as 40-49 percent. [https://orcid.org/0000-0002-0736-9199, PMID:16376782, PMID:27206819]
Exact source: HP:0012663

Members (7):
ALPK3, C10orf71, DST, KCNJ2, MYZAP, TOP3A, TRIM63
